Organism: Homo sapiens
Source: Enrichr library GO Biological Process 2026
Set type: genes annotated to a Gene Ontology biological process
Resource: http://www.geneontology.org/

Genes (45):
ABHD15, ADGRG6, ARID5B, ATP7A, CD44, CHI3L1, COL11A2, COL2A1, CREB3L2, CTDSPL2, DDRGK1, DYRK1B, GDF2, GHRL, GPR82, HES5, HOXD3, HYAL1, HYAL2, HYAL3, IHH, IL17F, ITGB8, LRP5, NAMPT,
NFATC2, PGRMC2, PKD1, RORC, SCX, SH3PXD2B, SLC39A13, SNORC, SOX5, SOX6, SOX8, SOX9, SPTLC2, SULF1, SULF2, TRIP11, VPS13B, XBP1, ZBTB16, ZNF516

Gene list: Connective Tissue Development (GO:0061448)
